# POLR2A_MEL cell line_mm9_1

Organism: Mus musculus (genes given as human orthologs)
Source: Harmonizome dataset ENCODE Transcription Factor Binding Site Profiles
Set type: transcription factor binding site profile
Association: gene-transcription factor binding site profile associations by binding of transcription factor near transcription start site of gene in cell line
Measurement: transcription factor DNA-binding by ChIP-seq

Genes (2163):
A4GALT, AAAS, AACS, AAGAB, AAK1, AAMDC, AAMP, AAR2, AARD, AARS1, AARS2, AARSD1, AASDH, AASDHPPT, AATF, ABAT, ABCA1, ABCA2, ABCA3, ABCA5, ABCA7, ABCB10, ABCB4, ABCB6, ABCB7,
ABCB8, ABCB9, ABCC1, ABCC10, ABCC4, ABCC5, ABCC6, ABCD1, ABCD3, ABCD4, ABCE1, ABCF1, ABCF2, ABCF3, ABCG1, ABCG4, ABHD1, ABHD10, ABHD11, ABHD12, ABHD13, ABHD14A, ABHD14B, ABHD15, ABHD16A,
ABHD17A, ABHD17B, ABHD17C, ABHD2, ABHD3, ABHD4, ABHD5, ABHD6, ABHD8, ABI1, ABI2, ABL1, ABL2, ABLIM3, ABRACL, ABT1, ABTB1, ABTB3, ACAA1, ACAA2, ACAD10, ACAD11, ACAD8, ACAD9, ACADL,
ACADM, ACADS, ACADSB, ACAP2, ACAP3, ACAT1, ACAT2, ACBD3, ACBD4, ACBD5, ACBD6, ACBD7, ACD, ACE, ACER2, ACER3, ACHE, ACIN1, ACLY, ACO1, ACO2, ACOT13, ACOT2, ACOT6, ACOT7,
ACOT8, ACOT9, ACOX1, ACOX3, ACP1, ACP2, ACP6, ACSF2, ACSF3, ACSL1, ACSL3, ACSL4, ACSL5, ACSL6, ACSS1, ACSS2, ACTB, ACTG1, ACTL6A, ACTMAP, ACTN1, ACTN3, ACTN4, ACTR10, ACTR1A,
ACTR1B, ACTR2, ACTR3, ACTR3B, ACTR5, ACTR6, ACTR8, ACTRT3, ACVR1, ACVR1B, ACVR2A, ACVR2B, ACY1, ACY3, ACYP1, ACYP2, ADA, ADAM10, ADAM12, ADAM15, ADAM17, ADAM19, ADAM22, ADAM23, ADAM9,
ADAMTS10, ADAMTS14, ADAMTS15, ADAMTS17, ADAMTS19, ADAMTS2, ADAMTS20, ADAMTS3, ADAMTS7, ADAMTSL3, ADAMTSL5, ADAP1, ADAR, ADARB1, ADAT1, ADAT2, ADAT3, ADCK1, ADCK2, ADCK5, ADCY1, ADCY3, ADCY7, ADCY9, ADCYAP1R1,
ADD1, ADGRA3, ADGRB3, ADGRE5, ADGRL1, ADGRL3, ADGRV1, ADH5, ADHFE1, ADI1, ADIPOR1, ADISSP, ADK, ADM2, ADNP, ADNP2, ADO, ADORA2A, ADORA2B, ADPGK, ADPRH, ADPRM, ADPRS, ADRA1B, ADRA1D,
ADRA2A, ADRA2B, ADRB2, ADRB3, ADRM1, ADSL, ADSS1, ADSS2, AEBP1, AEBP2, AEN, AFAP1L2, AFF1, AFF4, AFG3L1P, AFG3L2, AFMID, AFTPH, AGA, AGAP1, AGAP3, AGBL2, AGBL3, AGBL5, AGER,
AGFG1, AGFG2, AGGF1, AGK, AGL, AGO1, AGO2, AGO3, AGO4, AGPAT1, AGPAT2, AGPAT3, AGPAT4, AGPAT5, AGPS, AGRN, AGTPBP1, AGTR1, AGTRAP, AHCTF1, AHCY, AHCYL1, AHCYL2, AHDC1, AHI1,
AHNAK, AHR, AHSA1, AHSA2P, AIFM1, AIFM3, AIMP1, AIMP2, AIP, AIRIM, AJAP1, AK2, AK3, AK4, AK8, AKAIN1, AKAP1, AKAP10, AKAP11, AKAP12, AKAP13, AKAP19, AKAP6, AKAP7, AKAP8,
AKAP8L, AKAP9, AKIP1, AKIRIN1, AKIRIN2, AKNA, AKR1A1, AKR1B1, AKR1B10, AKR1E2, AKR7A2, AKT1, AKT1S1, AKT2, AKTIP, ALAD, ALAS1, ALCAM, ALDH16A1, ALDH18A1, ALDH1A3, ALDH1B1, ALDH2, ALDH3A2, ALDH4A1,
ALDH5A1, ALDH6A1, ALDH7A1, ALDH9A1, ALDOA, ALG1, ALG10B, ALG11, ALG12, ALG13, ALG14, ALG2, ALG3, ALG5, ALG6, ALG8, ALG9, ALK, ALKBH1, ALKBH2, ALKBH3, ALKBH5, ALKBH6, ALKBH7, ALKBH8,
ALMS1, ALOX5AP, ALS2, ALS2CL, ALX1, ALYREF, AMACR, AMBRA1, AMD1, AMD1P2, AMDHD2, AMER1, AMER2, AMFR, AMIGO1, AMMECR1, AMMECR1L, AMN, AMN1, AMOTL1, AMOTL2, AMPD2, AMPD3, AMPH, AMT,
AMZ2, ANAPC1, ANAPC10, ANAPC11, ANAPC13, ANAPC15, ANAPC16, ANAPC2, ANAPC4, ANAPC5, ANAPC7, ANGEL1, ANGPT1, ANGPTL4, ANKFY1, ANKH, ANKHD1, ANKIB1, ANKLE1, ANKLE2, ANKMY2, ANKRA2, ANKRD10, ANKRD11, ANKRD12,
ANKRD13A, ANKRD13C, ANKRD13D, ANKRD16, ANKRD17, ANKRD24, ANKRD26, ANKRD27, ANKRD28, ANKRD33B, ANKRD34B, ANKRD35, ANKRD37, ANKRD39, ANKRD40, ANKRD42, ANKRD44, ANKRD46, ANKRD49, ANKRD50, ANKRD52, ANKRD53, ANKRD54, ANKRD6, ANKRD60,
ANKRD61, ANKRD63, ANKRD9, ANKS1A, ANKS1B, ANKS3, ANKS6, ANKZF1, ANLN, ANO10, ANO6, ANO8, ANP32A, ANP32B, ANP32E, ANTXR1, ANTXR2, ANXA11, ANXA2, ANXA4, ANXA5, ANXA6, ANXA7, AOC2, AOX1,
AP1AR, AP1B1, AP1G1, AP1G2, AP1M1, AP1S1, AP1S2, AP1S3, AP2A1, AP2A2, AP2B1, AP2M1, AP2S1, AP3B1, AP3B2, AP3D1, AP3M1, AP3M2, AP3S1, AP3S2, AP4B1, AP4E1, AP4M1, AP4S1, AP5B1,
AP5M1, AP5S1, AP5Z1, APAF1, APBA1, APBA2, APBA3, APBB1, APBB1IP, APBB2, APBB3, APC, APCDD1, APEH, APEX1, APEX2, APH1A, APH1B, API5, APIP, APLF, APLP1, APLP2, APMAP, APOA1,
APOBEC1, APOBEC3B, APOBR, APOC1, APOE, APOLD1, APOM, APOO, APOOL, APP, APPBP2, APPL1, APRT, APTX, AQP11, AQP12A, AQR, ARAF, ARAP1, ARAP3, ARC, ARCN1, AREL1, ARF1, ARF3,
ARF4, ARF5, ARF6, ARFGAP1, ARFGAP2, ARFGAP3, ARFGEF1, ARFGEF2, ARFGEF3, ARFIP1, ARFIP2, ARFRP1, ARG2, ARGLU1, ARHGAP1, ARHGAP10, ARHGAP11A, ARHGAP12, ARHGAP17, ARHGAP18, ARHGAP19, ARHGAP20, ARHGAP21, ARHGAP25, ARHGAP26,
ARHGAP30, ARHGAP33, ARHGAP35, ARHGAP39, ARHGAP4, ARHGAP42, ARHGAP44, ARHGAP6, ARHGDIA, ARHGDIB, ARHGDIG, ARHGEF1, ARHGEF10, ARHGEF11, ARHGEF12, ARHGEF16, ARHGEF17, ARHGEF18, ARHGEF25, ARHGEF26, ARHGEF39, ARHGEF4, ARHGEF40, ARHGEF5, ARHGEF7,
ARHGEF9, ARID1B, ARID2, ARID3A, ARID4A, ARID4B, ARID5A, ARID5B, ARIH1, ARIH2, ARK2N, ARL1, ARL10, ARL13B, ARL14EP, ARL15, ARL16, ARL2, ARL2BP, ARL3, ARL4A, ARL4C, ARL4D, ARL5A, ARL5B,
ARL6, ARL6IP1, ARL6IP4, ARL6IP5, ARL6IP6, ARL8A, ARL8B, ARMC1, ARMC10, ARMC2, ARMC5, ARMC6, ARMC7, ARMC8, ARMC9, ARMCX2, ARMCX3, ARMCX5, ARMH3, ARMH4, ARNT, ARNT2, ARPC1A, ARPC1B, ARPC2,
ARPC3, ARPC4, ARPC5, ARPC5L, ARPP19, ARRB1, ARRB2, ARRDC1, ARRDC2, ARRDC3, ARRDC4, ARSA, ARSG, ARSI, ARSK, ARTN, ARV1, AS3MT, ASAH1, ASAP1, ASAP2, ASAP3, ASB1, ASB13, ASB15,
ASB3, ASB6, ASB7, ASCC1, ASCC2, ASCC3, ASCL1, ASCL2, ASF1A, ASF1B, ASH2L, ASL, ASNS, ASNSD1, ASPH, ASPHD1, ASPM, ASPSCR1, ASRGL1, ASS1, ASTE1, ASXL1, ASXL2, ASXL3, ATAD1,
ATAD2, ATAD2B, ATAD3A, ATAD5, ATAT1, ATE1, ATF1, ATF2, ATF3, ATF4, ATF5, ATF6, ATF6B, ATF7, ATF7IP, ATF7IP2, ATG10, ATG101, ATG12, ATG13, ATG14, ATG16L1, ATG16L2, ATG2A, ATG2B,
ATG3, ATG4A, ATG4B, ATG4C, ATG4D, ATG5, ATG7, ATG9A, ATIC, ATL1, ATL2, ATL3, ATM, ATMIN, ATN1, ATOH1, ATOH7, ATOX1, ATP10D, ATP11A, ATP11B, ATP11C, ATP13A1, ATP13A2, ATP13A3,
ATP1A1, ATP1B1, ATP1B2, ATP1B3, ATP2A2, ATP2A3, ATP2B1, ATP2C1, ATP5F1A, ATP5F1B, ATP5F1C, ATP5F1D, ATP5F1E, ATP5IF1, ATP5MC1, ATP5MC2, ATP5MC3, ATP5ME, ATP5MF, ATP5MG, ATP5MJ, ATP5PB, ATP5PD, ATP5PF, ATP5PO,
ATP6AP1, ATP6AP2, ATP6V0A1, ATP6V0A2, ATP6V0B, ATP6V0C, ATP6V0D1, ATP6V0E1, ATP6V1A, ATP6V1B2, ATP6V1C1, ATP6V1C2, ATP6V1D, ATP6V1E1, ATP6V1F, ATP6V1G1, ATP6V1G2, ATP6V1H, ATP7A, ATP7B, ATP8A1, ATP8B2, ATP9A, ATP9B, ATPAF1,
ATPAF2, ATR, ATRAID, ATRIP, ATRN, ATRNL1, ATRX, ATXN1, ATXN10, ATXN1L, ATXN2, ATXN2L, ATXN3, ATXN7, ATXN7L1, ATXN7L2, ATXN7L3, ATXN7L3B, AUH, AUP1, AURKA, AURKAIP1, AURKB, AUTS2, AVEN,
AVIL, AVL9, AVPI1, AVPR2, AXIN1, AXIN2, AZI2, AZIN1, AZIN2, B2M, B3GALNT1, B3GALNT2, B3GALT4, B3GALT6, B3GAT3, B3GLCT, B3GNT1, B3GNT2, B3GNT3, B3GNT5, B3GNT7, B3GNT9, B4GALNT1, B4GALNT2, B4GALNT3,
B4GALNT4, B4GALT1, B4GALT3, B4GALT4, B4GALT5, B4GALT6, B4GALT7, B9D2, BABAM1, BABAM2, BACC1, BACE1, BACH1, BAD, BAG1, BAG2, BAG3, BAG4, BAG5, BAG6, BAHCC1, BAHD1, BAIAP2, BAIAP2L1, BAK1,
BAMBI, BANF1, BANP, BAP1, BARD1, BARX2, BASP1, BATF, BATF3, BAX, BAZ1A, BAZ1B, BAZ2A, BAZ2B, BBIP1, BBLN, BBOF1, BBS1, BBS10, BBS12, BBS2, BBS4, BBS5, BBS9, BBX,
BCAM, BCAP29, BCAP31, BCAR1, BCAR3, BCAS2, BCAS3, BCAT1, BCAT2, BCCIP, BCDIN3D, BCKDHA, BCKDK, BCL10, BCL11A, BCL2, BCL2L1, BCL2L11, BCL2L12, BCL2L13, BCL2L2, BCL3, BCL6, BCL6B, BCL7A,
BCL7B, BCL7C, BCL9, BCLAF1, BCOR, BCORL1, BCR, BCS1L, BDP1, BEAN1, BECN1, BEGAIN, BEND3, BEND4, BEND5, BEND6, BEND7, BET1, BET1L, BEX4, BFAR, BHLHE22, BHLHE40, BICC1, BICD1,
BICD2, BICDL1, BICDL2, BID, BIK, BIN1, BIN2, BIN3, BIRC3, BIRC5, BIRC6, BIVM, BKGD, BLCAP, BLM, BLMH, BLOC1S1, BLOC1S2, BLOC1S3, BLOC1S4, BLOC1S5, BLOC1S6, BLVRA, BLVRB, BLZF1,
BMAL1, BMERB1, BMF, BMI1, BMP1, BMP2, BMP2K, BMP6, BMP8A, BMP8B, BMPR1A, BMPR2, BMS1, BNC2, BNIP1, BNIP2, BNIP3, BNIP3L, BOC, BOD1, BOD1L1, BOK, BOLA1, BOLA2, BOLA3,
BOP1, BORA, BORCS6, BORCS7, BPGM, BPHL, BPNT1, BPTF, BRAF, BRAP, BRAT1, BRCA1, BRCA2, BRCC3, BRD1, BRD3, BRD4, BRD7, BRD8, BRD9, BRDT, BRF1, BRF2, BRI3BP, BRICD5,
BRINP1, BRIP1, BRIX1, BRK1, BRME1, BRMS1L, BRPF1, BRPF3, BRSK1, BRSK2, BRWD1, BRWD3, BSCL2, BSDC1, BSG, BSPRY, BST2, BTAF1, BTBD1, BTBD10, BTBD19, BTBD2, BTBD3, BTBD6, BTBD7,
BTBD8, BTBD9, BTC, BTD, BTF3, BTF3L4, BTG1, BTG2, BTG3, BTK, BTRC, BUB1, BUB1B, BUB3, BUD13, BUD31, BYSL, BZW1, BZW2, C10orf88, C11orf24, C11orf58, C11orf68, C11orf71, C11orf87,
C11orf91, C12orf43, C12orf56, C12orf57, C12orf60, C14orf119, C14orf39, C14orf93, C15orf40, C15orf61, C16orf54, C16orf86, C16orf90, C16orf95, C17orf100, C17orf58, C17orf75, C18ORF21, C18orf32, C18orf54, C19orf12, C19orf25, C19orf44, C19orf47, C19orf53,
C19orf67, C19orf81, C1D, C1GALT1, C1GALT1C1, C1orf159, C1orf162, C1orf174, C1orf198, C1orf21, C1orf216, C1orf35, C1orf50, C1orf52, C1orf53, C1orf54, C1orf74, C1QBP, C20orf173, C20orf96, C21orf91, C22orf23, C2CD2, C2CD2L, C2CD3,
C2CD4B, C2CD4C, C2CD4D, C2CD5, C2orf42, C2orf68, C2orf69, C2orf72, C2orf76, C2orf81, C3orf18, C3orf38, C3orf70, C3orf80, C4orf33, C4orf36, C4orf46, C5orf15, C5orf22, C5orf24, C5orf34, C5orf52, C5orf63, C6orf120, C6orf136,
C6orf141, C6orf47, C6orf62, C6orf89, C7orf25, C8G, C8orf33, C8orf34, C8orf58, C8orf76, C8orf82, C8orf88, C9orf40, C9orf43, C9orf72, C9orf78, C9orf85, CA1, CA11, CA12, CA13, CA14, CA2, CA4, CA7,
CA9, CAAP1, CAB39, CAB39L, CABIN1, CABLES1, CABLES2, CABP7, CABYR, CACFD1, CACHD1, CACNA1A, CACNA1B, CACNA1F, CACNA1G, CACNA1H, CACNA2D1, CACNA2D2, CACNA2D3, CACNB1, CACNB2, CACNG4, CACNG6, CACTIN, CACUL1,
CACYBP, CAD, CADM1, CADM2, CADM3, CADM4, CADPS, CADPS2, CAGE1, CALCOCO1, CALD1, CALHM2, CALM1, CALM2, CALM3, CALR, CALR3, CALU, CAMK1, CAMK1D, CAMK2B, CAMK2D, CAMK2G, CAMK2N1, CAMK2N2,
CAMK4, CAMKK1, CAMKK2, CAMKMT, CAMLG, CAMSAP1, CAMSAP2, CAMSAP3, CAMTA1, CAMTA2, CAND1, CAND2, CANT1, CANX, CAP1, CAP2, CAPG, CAPN1, CAPN10, CAPN2, CAPN5, CAPN7, CAPNS1, CAPRIN1, CAPRIN2,
CAPZA1, CAPZA2, CAPZB, CARD10, CARD19, CARF, CARHSP1, CARM1, CARNMT1, CARS1, CARS2, CASC3, CASD1, CASK, CASKIN1, CASKIN2, CASP2, CASP3, CASP6, CASP7, CASP8, CASP8AP2, CASP9, CAST, CASZ1,
CAT, CATSPER2, CATSPERD, CBFA2T2, CBFA2T3, CBFB, CBL, CBLB, CBLC, CBLL1, CBLN1, CBLN3, CBR1, CBR3, CBR4, CBS, CBX1, CBX2, CBX3, CBX4, CBX5, CBX6, CBX7, CBX8, CBY1,
CC2D1A, CC2D1B, CCAR1, CCAR2, CCDC102A, CCDC107, CCDC112, CCDC117, CCDC12, CCDC122, CCDC124, CCDC125, CCDC126, CCDC127, CCDC13, CCDC134, CCDC137, CCDC138, CCDC14, CCDC142, CCDC146, CCDC148, CCDC149, CCDC15, CCDC157,
CCDC158, CCDC166, CCDC167, CCDC17, CCDC171, CCDC172, CCDC174, CCDC177, CCDC18, CCDC180, CCDC181, CCDC183, CCDC22, CCDC24, CCDC25, CCDC28A, CCDC28B, CCDC3, CCDC32, CCDC34, CCDC40, CCDC43, CCDC47, CCDC50, CCDC51,
CCDC57, CCDC59, CCDC6, CCDC61, CCDC62, CCDC66, CCDC69, CCDC71, CCDC71L, CCDC74A, CCDC77, CCDC78, CCDC8, CCDC85A, CCDC85B, CCDC85C, CCDC86, CCDC87, CCDC88A, CCDC88B, CCDC88C, CCDC9, CCDC91, CCDC92, CCDC93,
CCDC9B, CCHCR1, CCIN, CCKBR, CCL25, CCM2, CCN2, CCNA2, CCNB1, CCNB1IP1, CCNB2, CCNC, CCND1, CCND2, CCND3, CCNDBP1, CCNE1, CCNE2, CCNF, CCNG1, CCNG2, CCNH, CCNI, CCNJ, CCNJL,
CCNK, CCNL1, CCNL2, CCNO, CCNT1, CCNT2, CCNY, CCNYL1, CCP110, CCPG1, CCS, CCSAP, CCSER1, CCSER2, CCT2, CCT3, CCT4, CCT5, CCT6A, CCT6B, CCT7, CCT8, CCZ1, CD151, CD164,
CD180, CD24, CD248, CD274, CD2AP, CD2BP2, CD320, CD37, CD44, CD46, CD47, CD48, CD55, CD63, CD68, CD81, CD82, CD83, CD9, CD99L2, CDADC1, CDAN1, CDC123, CDC14A, CDC14B,
CDC16, CDC20, CDC23, CDC25A, CDC25B, CDC25C, CDC26, CDC27, CDC34, CDC37, CDC37L1, CDC40, CDC42, CDC42BPA, CDC42BPB, CDC42BPG, CDC42EP1, CDC42EP2, CDC42EP3, CDC42EP4, CDC42EP5, CDC42SE1, CDC42SE2, CDC45, CDC5L,
CDC6, CDC7, CDC73, CDCA2, CDCA3, CDCA4, CDCA5, CDCA7, CDCA7L, CDCA8, CDCP2, CDH1, CDH2, CDH24, CDH3, CDH4, CDH6, CDIN1, CDIP1, CDIPT, CDK1, CDK10, CDK11B, CDK12, CDK13,
CDK14, CDK16, CDK17, CDK18, CDK19, CDK2, CDK20, CDK2AP1, CDK2AP2, CDK4, CDK5, CDK5R1, CDK5R2, CDK5RAP1, CDK5RAP2, CDK5RAP3, CDK7, CDK8, CDK9, CDKAL1, CDKL2, CDKL3, CDKL5, CDKN1B, CDKN1C,
CDKN2A, CDKN2AIP, CDKN2B, CDKN2C, CDKN3, CDNF, CDO1, CDPF1, CDR2, CDR2L, CDS1, CDS2, CDT1, CDV3, CDX2, CDYL2, CEBPA, CEBPB, CEBPD, CEBPG, CEBPZ, CECR2, CELF1, CELSR1, CELSR3,
CENATAC, CENPA, CENPB, CENPC, CENPE, CENPF, CENPH, CENPI, CENPK, CENPL, CENPM, CENPN, CENPO, CENPP, CENPQ, CENPS, CENPT, CENPU, CENPV, CENPW, CEP104, CEP112, CEP120, CEP126, CEP128,
CEP131, CEP15, CEP152, CEP162, CEP164, CEP19, CEP192, CEP250, CEP290, CEP295, CEP350, CEP41, CEP44, CEP55, CEP57, CEP57L1, CEP63, CEP68, CEP70, CEP72, CEP76, CEP78, CEP83, CEP85, CEP85L,
CEP89, CEP95, CEP97, CEPT1, CERCAM, CERK, CERS1, CERS2, CERS4, CERS5, CERS6, CERT1, CETN2, CETN3, CFAP119, CFAP184, CFAP20, CFAP20DC, CFAP210, CFAP221, CFAP298, CFAP300, CFAP36, CFAP410, CFAP418,
CFAP43, CFAP52, CFAP57, CFAP68, CFAP69, CFAP77, CFAP96, CFDP1, CFL1, CFL2, CFLAR, CGGBP1, CGN, CGNL1, CGREF1, CGRRF1, CHAC1, CHAC2, CHAF1A, CHAF1B, CHAMP1, CHCHD1, CHCHD10, CHCHD2, CHCHD3,
CHCHD4, CHCHD5, CHCHD6, CHCHD7, CHD1, CHD1L, CHD2, CHD3, CHD4, CHD6, CHD7, CHD9, CHDH, CHEK1, CHEK2, CHERP, CHFR, CHGA, CHGB, CHIC2, CHID1, CHKA, CHKB, CHLSN, CHM,
CHMP1A, CHMP1B, CHMP2A, CHMP2B, CHMP3, CHMP4B, CHMP4C, CHMP5, CHMP6, CHMP7, CHN1, CHN2, CHORDC1, CHP1, CHP2, CHPF, CHPF2, CHPT1, CHRAC1, CHRM4, CHRNA4, CHRNA5, CHRNA7, CHRNB2, CHST1,
CHST10, CHST11, CHST12, CHST14, CHST15, CHST2, CHST3, CHST8, CHSY1, CHSY3, CHTF18, CHTF8, CHTOP, CHUK, CHURC1, CIAO1, CIAPIN1, CIART, CIB1, CIB2, CIC, CILP2, CIMAP2, CINP, CIPC,
CIRBP, CIRSR, CISD1, CISD2, CISD3, CISH, CIT, CITED2, CITED4, CIZ1, CKAP2, CKAP2L, CKAP4, CKB, CKLF, CKS1B, CKS2, CLASP1, CLASP2, CLASRP, CLCC1, CLCF1, CLCN2, CLCN3, CLCN4,
CLCN5, CLCN6, CLCN7, CLDN12, CLDN23, CLDN25, CLDN3, CLDN4, CLDN6, CLDN7, CLEC16A, CLEC2L, CLHC1, CLIC1, CLIC4, CLIC6, CLINT1, CLIP1, CLIP2, CLK1, CLK2, CLK3, CLK4, CLMB, CLMN,
CLMP, CLN3, CLN5, CLN6, CLN8, CLNS1A, CLOCK, CLP1, CLPB, CLPP, CLPTM1, CLPTM1L, CLPX, CLSPN, CLSTN1, CLSTN2, CLSTN3, CLTA, CLTB, CLTC, CLU, CLUH, CLVS2, CLYBL, CMAS,
CMC1, CMC2, CMIP, CMPK1, CMPK2, CMSS1, CMTM3, CMTM4, CMTM6, CMTM7, CMTM8, CMTR1, CMTR2, CMYA5, CNBD2, CNBP, CNDP2, CNEP1R1, CNIH1, CNIH3, CNIH4, CNKSR1, CNKSR2, CNKSR3, CNN2,
CNN3, CNNM1, CNNM2, CNNM3, CNNM4, CNOT1, CNOT10, CNOT11, CNOT2, CNOT3, CNOT4, CNOT6, CNOT6L, CNOT8, CNP, CNPPD1, CNPY2, CNPY3, CNPY4, CNR1, CNST, CNTD1, CNTLN, CNTN1, CNTROB,
COA3, COA4, COA5, COA6, COA7, COA8, COASY, COBL, COBLL1, COCH, COG1, COG2, COG3, COG4, COG5, COG6, COG7, COG8, COIL, COL11A2, COL13A1, COL14A1, COL18A1, COL25A1, COL27A1,
COL4A1, COL4A2, COL4A3, COL4A4, COL5A1, COL9A2, COLEC12, COLGALT1, COLGALT2, COMMD1, COMMD10, COMMD2, COMMD3, COMMD4, COMMD5, COMMD6, COMMD7, COMMD8, COMMD9, COMP, COMT, COMTD1, COPA, COPB1, COPB2,
COPE, COPG1, COPG2, COPRS, COPS2, COPS3, COPS4, COPS5, COPS6, COPS7A, COPS7B, COPS8, COPZ1, COQ10A, COQ10B, COQ2, COQ3, COQ4, COQ5, COQ6, COQ7, COQ8A, COQ8B, COQ9, CORIN,
CORO1A, CORO1B, CORO1C, CORO2A, CORO6, CORO7, COTL1, COX10, COX11, COX14, COX15, COX16, COX17, COX18, COX19, COX20, COX4I1, COX5A, COX5B, COX6A1, COX6B1, COX6B2, COX6C, COX7A2, COX7A2L,
COX7B, COX7C, COX8A, CPAP, CPD, CPE, CPEB1, CPEB2, CPEB3, CPEB4, CPLANE1, CPLX1, CPM, CPNE1, CPNE2, CPNE3, CPNE8, CPOX, CPPED1, CPQ, CPSF1, CPSF2, CPSF3, CPSF4, CPSF4L,
CPSF6, CPSF7, CPT1A, CPT1C, CPT2, CPTP, CPXM1, CR1L, CRADD, CRAMP1, CRAT, CRB3, CRBN, CRCP, CREB1, CREB3, CREB3L1, CREB3L2, CREBBP, CREBL2, CREBRF, CREBZF, CREG1, CREG2, CRELD1,
CRELD2, CRHBP, CRIM1, CRIPT, CRK, CRKL, CRLF1, CRLF2, CRLF3, CRLS1, CRMP1, CRNKL1, CROCC, CROT, CRTAP, CRTC1, CRTC2, CRTC3, CRY1, CRY2, CRYBG1, CRYL1, CRYZ, CRYZL1, CS,
CSDE1, CSE1L, CSF1, CSF2RA, CSGALNACT1, CSGALNACT2, CSK, CSNK1A1, CSNK1D, CSNK1E, CSNK1G1, CSNK1G2, CSNK1G3, CSNK2A1, CSNK2A2, CSNK2B, CSPG5, CSPP1, CSRNP1, CSRNP2, CSRP1, CSRP2, CST3, CST7, CSTB,
CSTF1, CSTF2, CSTF2T, CSTF3, CTBP1, CTBP2, CTBS, CTC1, CTCF, CTDNEP1, CTDP1, CTDSP1, CTDSP2, CTDSPL, CTDSPL2, CTF1, CTH, CTIF, CTNNA1, CTNNA3, CYBC1, CYREN, CZIB, DCPH1, DGLUCY,
DIPK2A, DMAC2, DMAC2L, DNAAF19, DNAAF9, DNAI7, DORIP1, EMSY, EPOP, ERG28, FAAP100, FAAP20, FAAP24, FAM174C, FAM241A, FAM241B, FERRY3, FIMP1, FIRRM, FMC1, FNDC10, FSAF1, GET3, GOLM2, GON7,
GPAT3, GPAT4, GPRASP3, GRK2, HAPSTR1, HDHD5, HDIP1, HIKESHI, HPF1, HROB, IFT38, ILRUN, INAVA, INSYN1, INTS11, INTS13, INTS15, KASH5, KAT14, KICS2, KNL1, KYAT1, KYAT3, LRMDA, LTAP1,
MACIR, MAIP1, MAPDA, MEIOC, METTL26, MIA2, MICOS13, MISO1, MIX23, MOSMO, MRNIP, MTNAP1, MTRES1, MTRFR, MYG1, NAXD, NAXE, NCBP3, NDUFAF8, NKAPD1, NOCT, NOPCHAP1, ODR4, PAXX, PCARE,
PGGHG, PHAF1, PIERCE1, PIERCE2, POLR1G, POPDC1, PRMT2IP, PRXL2C, QNG1, QTGAL, RAB5IF, RBIS, RIMOC1, RIOX1, RLIG1, RMC1, RMP64, RTRAF, RUSF1, SAMTOR, SELENOH, SGF29, SHFL, SLF1, SPACA9,
SPINDOC, SPMAP1, SPMIP4, SPOUT1, SPRING1, SVBP, TEDC1, TEDC2, TEKTIP1, TEKTL1, TERB1, TLE5, TMEM121B, TMEM250, TMEM266, TMEM267, TMEM268, TOP6BL, TRAPPC14, TRIR, TRMO, TSLIG2, TSPOAP1, TWNK, UQCC4,
UQCC6, UTP4, VMA22, VPS50, VSIR, WASHC3, WDCP, XTBD1, YJU2, YJU2B, ZFTA, ZNG1A, ZSWIM9
